# cell surface receptor signaling pathway

Organism: Danio rerio
Source: Gene Ontology annotations
Aspect: biological process
Further genes annotated only to more specific terms: 650
Evidence codes: IBA biological aspect of ancestor; IC inferred by curator; IDA direct assay; IEA electronic annotation; ISS sequence or structural similarity

The series of molecular signals initiated by an extracellular ligand binding to a receptor located on the cell surface. The pathway ends with regulation of a downstream cellular process, e.g. transcription.

Genes annotated directly (4):
- adgra3 (adhesion G protein-coupled receptor A3): involved in, IEA; IBA
- adgrg6 (adhesion G protein-coupled receptor G6): involved in, IDA PMID:25118328; IEA
- ntrk3b (neurotrophic tyrosine kinase, receptor, type 3b): acts upstream of or within, IC PMID:9520329 | involved in, IEA
- pkd2 (polycystic kidney disease 2): involved in, ISS

Genes annotated directly: involved in, IEA (81):
adcyap1r1a adgra1a adgra1b adgrb1a adgrb2 adgrb3 adgrd1 adgrd2 adgre10 adgre11 adgre13 adgre14 adgre15 adgre5a adgre5b.1 adgre5b.2 adgre5b.3 adgre9 adgrf3a adgrf3b adgrf6 adgrf8 adgrg1 adgrg11 adgrg2a
adgrg3 adgrg4a adgrg4b adgrl1a adgrl1b adgrl2a adgrl2b.1 adgrl3.1 adgrl4 adgrv1 calcr calcrl2 calcrlb cblb cblc celsr1a celsr1b celsr3 crhr1 crhr2 dlc fzd3a fzd3b fzd4 fzd5
fzd9a gcgra gcgrb ghrhrb gipr glp2r gpr143 itgb6 itgb8 map2k4a map2k4b ntrk1 ntrk2a ntrk2b ntrk3a pdgfrb plxna1a pth2ra pth2rb si:dkey-100n23.5 smad2 smo spg21 stat5a stat5b
stat6 tyrobp vav1 vav3b vipr1a vipr1b

Genes annotated directly: involved in, IBA (9):
il1rapl1a il1rapl1b il1rl1 si:cabz01036022.1 si:ch211-158d24.4 si:dkey-23a13.2 tnfb traf5 zgc:154125

Identifier: GO:0007166
Synonyms: cell surface receptor linked signal transduction; cell surface receptor linked signaling pathway; cell surface receptor linked signalling pathway
Parent terms: is a signal transduction
Child terms with annotated genes: immune response-regulating cell surface receptor signaling pathway (38); enzyme-linked receptor protein signaling pathway (234); glutamate receptor signaling pathway (35); Notch signaling pathway (48); smoothened signaling pathway (30); integrin-mediated signaling pathway (26); Toll signaling pathway (3); Wnt signaling pathway (78); cytokine-mediated signaling pathway (107); lipopolysaccharide-mediated signaling pathway (6); Roundabout signaling pathway (2); purinergic nucleotide receptor signaling pathway (19); Fas signaling pathway (1); netrin-activated signaling pathway (5); reelin-mediated signaling pathway (2); apolipoprotein A-I-mediated signaling pathway (1); collagen-activated signaling pathway (4); neurotrophin signaling pathway (11); adenylate cyclase-activating G protein-coupled bile acid receptor signaling pathway (1); cell surface receptor signaling pathway involved in heart development (1); semaphorin-plexin signaling pathway (29); extrinsic apoptotic signaling pathway (10); cell surface receptor signaling pathway via STAT (13); chemical synaptic transmission, postsynaptic (35); Norrin signaling pathway (1)
